OMIM Gene-Disease Associations
Organism: Homo sapiens
Source: Harmonizome
Disease- or phenotype-causing gene mutations for heritable human diseases or phenotypes curated from biomedical publications

deafness, autosomal dominant 56: TNC
testicular germ cell tumor: TGCT1
hypochromic microcytic anemia: HBA2
  A microcytic anemia characterized by paler than normal blood cells. (Human Disease Ontology, DOID_0050642)
{stature qtl 8}: STQTL8
aneurysm, intracranial berry, 11: ANIB11
combined oxidative phosphorylation deficiency 14: FARS2
otosclerosis 5: OTSC5
blood group--lutheran inhibitor: KLF1
autoinflammation, antibody deficiency, and immune dysregulation syndrome: PLCG2
phosphorylase kinase deficiency of liver and muscle, autosomal recessive: PHKB
arthyrgryposis, distal, type 2b: TNNT3
nystagmus 5, congenital, x-linked: NYS5
short-rib thoracic dysplasia 9 with or without polydactyly: IFT140
mental retardation, autosomal recessive, 9/26: MRT9
ciliary diskinesia, primary, 29: CCNO
hypertrichosis terminalis, generalized, with or without gingival hyperplasia: ABCA5
[blood group, indian system]: CD44
pontocerebellar hypoplasia, type 2e: VPS53
  NT MGI. (Human Disease Ontology, DOID_0060271)
spinal muscular atrophy, distal, x-linked 3: ATP7A
aneurysm, intracranial berry, 8: ANIB8
craniofacial anomalies and anterior segment dysgenesis syndrome: VSX1
combined oxidative phosphorylation deficiency 12: EARS2
mental retardation, autosomal recessive 12: ST3GAL3
stickler sydrome, type i, nonsyndromic ocular: COL2A1
aortic aneurysm, familial thoracic 1: AAT1
brachydactyly-mental retardation syndrome: HDAC4
central hypoventilation syndrome: GDNF
n-acetylglutamate synthase deficiency: NAGS
?aplasia cutis congenita, nonsyndromic: BMS1
platyspondylic skeletal dysplasia, torrance type: COL2A1
